Set: Fasting Hypoglycemia
Species: Homo sapiens
Database: Harmonizome dataset DisGeNET Gene-Phenotype Associations
Link: https://www.disgenet.org/browser/0/1/0/C0271708
Set type: phenotype
Association: gene-phenotype associations curated from genetic association studies
Measurement: genetic association by data aggregation from genome-wide association and other genetic association studies

Genes (38):
PYGL, PPARGC1A, FBP1, KLF9, GCG, HNF1A, VAMP8, G6PC1, GLP1R, SLC25A20, IGF2, HNF4A, SOD2, GAST, PHKG2, IGF1, PCK1, INSR, CREB1, SERPINA1, SLC1A1, TNF, INS, SLC2A2, FOXO6,
SLC37A4, ABCC8, CACNA1C, CD36, PPARA, PPARGC1B, IARS2, GSR, PHKA2, TBX19, GYS2, IL1B, IDS
